Organism: Homo sapiens
Source: ChEA3 tissue library, lymphatic
Content: genes co-expressed with the factor in samples of this tissue

Co-expressed genes (300):
POLRMT, MAP3K10, ZNF513, SHARPIN, PTOV1, INO80E, CCDC61, LMF2, TIMM44, DUS1L, LRSAM1, HDAC10, TMEM129, ATP13A1, RUSF1, IDUA, DHX34, ZNF692, ZNF517, SCNN1D, IFFO1, ZNF444, KIFC2, FBXL6, SNRNP70,
EPN1, RAB11FIP3, MFSD12, DLST, MAN1B1, SLC2A4RG, GLI4, TSC2, MIR1199, LZTR1, KMT2B, FHIP2B, TLE5, CLASRP, DCAF15, ACADVL, ULK3, ATAD3B, DRD4, XAB2, ACBD4, EVI5L, SCRIB, SYMPK, TRIM8,
AKAP8L, RFNG, NPEPL1, TYSND1, HAGHL, SIN3B, TMEM161A, ZFTRAF1, UBALD1, PITPNM1, ASPSCR1, PPP1R12C, ZNF653, GNB2, PPP6R2, ZNF598, ATP6V0C, FBRSL1, NCLN, FLYWCH1, TMEM175, SLC25A42, PRKCSH, RANBP10, DDRGK1,
B4GALT7, LLGL2, FZR1, RTEL1-TNFRSF6B, SCAF1, GIGYF1, PRR22, CYBA, MED25, RNPEP, SLC25A22, RNPEPL1, MYPOP, CCDC124, MAPK8IP3, KAT2A, ANTKMT, DDX51, IRF3, PIGQ, TMEM259, CCDC159, ZFYVE27, MOGS, ECHDC2,
VPS9D1, TAFAZZIN, PILRB, PPP6R1, CHERP, CNOT3, INTS11, D2HGDH, SELENOO, KLHL17, IGSF8, DUS3L, ADAMTSL5, CSNK1G2, MROH6, CAPN15, DAZAP1, SLC38A10, UBXN6, TRIM11, CLUH, LONP1, FASTK, ZNF579, MARK4,
TMUB1, DNAJA3, MAP2K2, FKBP8, CTDSP1, FAAP20, NELFB, BICRA, PELP1, UBE2J2, WBP2, LHPP, THPO, RP11-347C12.12, TAF1C, HSF1, SNAPC4, CCDC78, ABCB8, ANAPC2, SMPD1, GHDC, NFKBIB, ZNF777, TRAPPC12,
CIC, PLOD3, SLC35H1, IPO13, PTPN23, C8orf82, EME2, TRAP1, PMM1, QTRT1, YJU2B, C1QTNF12, RNF31, GPX4, BTBD2, MEN1, CPSF1, MRPL4, MAPRE3, AMDHD2, GMEB2, MAP3K11, SPOUT1, PSD, HAGH,
INF2, ENTPD6, PCSK4, PPAN, STX4, PEX14, FAM50A, TOM1, ECSIT, LEMD2, TBC1D10B, TELO2, FAM229A, ENTR1, UCN, RNF126, MINK1, ABHD16B, GTPBP3, ARFGAP1, MIB2, FAM174C, BCL3, ADSS1, ANXA11,
MAPKAPK2, MZF1, TCF25, SLC4A2, HSPBP1, VPS4A, NISCH, SHFL, RANBP3, ZNF276, SMYD5, TMEM86B, CHRDL2, REXO1, PHRF1, BAP1, MIER2, FAM219A, TMEM176B, ZNF213, STX1B, FIZ1, NOXA1, CIAO3, SLC29A2,
ZNF787, ZFPL1, DNM2, CDK10, ZBTB7B, PCED1A, SBNO2, RHOT2, ESRRA, ANKRD24, ULK1, FCHO1, KYAT1, TMEM198, SH3BP5L, APC2, ZBTB48, SLC17A9, HYI, HGH1, AP5Z1, ANO8, CCDC9, TSC22D4, ZFPM1,
TRAPPC14, TRMT1, NSMF, PCYT2, ARSL, DVL1, PRKACA, COASY, WASH2P, EML3, CPSF4, CLCN7, ARHGEF16, UPF1, CCDC154, BRF1, CEP164, SGTA, SH3GL1P3, DYRK1B, LRP5L, CALML6, ZNF76, IL11RA, TUT1,
MLLT1, CIZ1, KLC4, NOC4L, PNKP, INPPL1, CCNL2, OLFM2, ENGASE, LSR, GRAMD4, RP11-5A19.5, DOK4, ALDH16A1, NRBP2, LRCH4, SIRT2, SPG7, UNC5CL, NAGLU, RP5-966M1.6, SLC25A28, FCSK, SLC2A8, KNDC1

Transcription factor: CC2D1A (coiled-coil and C2 domain containing 1A)
